Compound: topiramate
Species: Homo sapiens
Database: DSigDB
Evidence: ChEMBL activity

Targets (1):
- AQP4 (aquaporin 4)
